Organism: Homo sapiens
Source: miEAA, miRBase Seed family mature

microRNAs (1):
hsa-miR-491-5p

microRNA set: GUGGGGA
